Mitochondrion
Homo sapiens, Enrichr library Enrichr Users Contributed Lists 2020

Set type: gene lists contributed by users
Resource: https://maayanlab.cloud/Enrichr

Genes (143):
AARS2, ABCB6, ABHD11, ACADL, ACADVL, ACO2, ACOT1, ACOT2, ACYP2, ADCK5, AIFM3, AK1, ALAS1, ALDOC, ALKBH7, ARMC10, ATAD1, ATAD3A, ATAD3B, ATAD3C, AURKAIP1, BBC3, BCL2L11, BOLA1, CAPZA2,
CKB, CLPP, COQ3, COX11, COX17, COX6A1, COX6B2, CPT2, CSDE1, CYB5B, CYB5R3, CYBA, DCAKD, DPYSL2, EARS2, ECHDC2, ETFB, FXN, GALC, GLRX, GLYCTK, GM2A, GPD1, GSTZ1, GTF3C2,
GTPBP3, HEBP2, HERC2, HIGD1A, HINT2, HSPA2, IDH3G, IMMP2L, ISCU, KIF1B, LDHA, LYPLA1, LYRM2, MAT2B, MDH2, ME2, MECR, MFN1, MPV17L, MRPL10, MRPL12, MRPL23, MRPL28, MRPL30, MRPL34,
MRPL36, MRPL38, MRPL40, MRPL43, MRPL50, MRPL52, MRPL54, MRPL55, MRPS14, MRPS16, MRPS18B, MRPS26, MRPS34, MRPS7, MTHFD1, MTHFD2, MTRF1, MTUS1, MTX1, NDUFA10, NDUFA8, NDUFC1, NDUFS7, NDUFS8, NDUFV1,
NEU4, NOS1, NTHL1, NUDT13, OXCT1, OXR1, PDK4, PEMT, PLA2G15, POLDIP2, PPTC7, PRDX1, PSAP, PTCD3, RAB1B, RAB1C, REEP1, REXO2, RILP, RNASET2, RTN4IP1, SAMM50, SCP2, SDHC, SDSL,
SFXN1, SH3BP5, SLC25A11, SLC25A12, SLC25A14, SLC25A15, SLC25A16, SLC25A28, SLC25A39, SLC27A2, SPNS1, TIMM50, TUFM, TXN2, UQCRC1, VAMP1, VARS2, VDAC3
